Tumor suppressor candidate 2 (TUSC2)
Therapeutic Target Database, clinical trial target

Gene: TUSC2
Synonyms: PDGFA-associated protein 2; PDAP2; LGCC; Fusion 1 protein; Fus-1 protein; FUS1; C3orf11
Function: May function as a tumor suppressor, inhibiting colony formation, causing G1 arrest and ultimately inducing apoptosis in homozygous 3p21. 3 120-kb region-deficient cells.

Drugs by highest clinical status
Phase 1/2: Fus-1 tumor suppressor gene therapy (suppressor); CNVN-202 (suppressor); Quaratusugene ozeplasmid
